# GW559768X

Organism: Homo sapiens
Source: DGIdb

Targets (5):
- TEK (TEK receptor tyrosine kinase): DTC
- LYN (LYN proto-oncogene, Src family tyrosine kinase): DTC
- KDR (kinase insert domain receptor): DTC
- YES1 (YES proto-oncogene 1, Src family tyrosine kinase): DTC
- SRC (SRC proto-oncogene, non-receptor tyrosine kinase): DTC
